Set: Ganglioside GT1b (d18:1/14:0)
Species: Homo sapiens
Database: Harmonizome dataset HMDB Metabolites of Enzymes
Link: http://www.hmdb.ca/metabolites/HMDB11978
Set type: metabolite
Association: protein-metabolite associations by manual literature curation
Measurement: association by literature curation

Genes (39):
- PLEKHA8P1 (pleckstrin homology domain containing A8 pseudogene 1)
- PIGG (phosphatidylinositol glycan anchor biosynthesis class G (EMM blood group))
- PIGX (phosphatidylinositol glycan anchor biosynthesis class X)
- PIGV (phosphatidylinositol glycan anchor biosynthesis class V)
- CD1B (CD1b molecule)
- PIGM (phosphatidylinositol glycan anchor biosynthesis class M)
- PIGQ (phosphatidylinositol glycan anchor biosynthesis class Q)
- PIGW (phosphatidylinositol glycan anchor biosynthesis class W)
- CD1C (CD1c molecule)
- PIGA (phosphatidylinositol glycan anchor biosynthesis class A)
- PLEKHA8 (pleckstrin homology domain containing A8)
- GLTPD2 (glycolipid transfer protein domain containing 2)
- GBA2 (glucosylceramidase beta 2)
- PIGY (phosphatidylinositol glycan anchor biosynthesis class Y)
- PIGU (phosphatidylinositol glycan anchor biosynthesis class U)
- PIGS (phosphatidylinositol glycan anchor biosynthesis class S)
- PIGN (phosphatidylinositol glycan anchor biosynthesis class N)
- LBP (lipopolysaccharide binding protein)
- NPC2 (NPC intracellular cholesterol transporter 2)
- PIGL (phosphatidylinositol glycan anchor biosynthesis class L)
- CPTP (ceramide-1-phosphate transfer protein)
- PIGB (phosphatidylinositol glycan anchor biosynthesis class B)
- GBGT1 (globoside alpha-1,3-N-acetylgalactosaminyltransferase 1 (FORS blood group))
- GM2A (ganglioside GM2 activator)
- B3GNT5 (UDP-GlcNAc:betaGal beta-1,3-N-acetylglucosaminyltransferase 5)
- PIGP (phosphatidylinositol glycan anchor biosynthesis class P)
- PIGT (phosphatidylinositol glycan anchor biosynthesis class T)
- PIGH (phosphatidylinositol glycan anchor biosynthesis class H)
- GLTP (glycolipid transfer protein)
- CD1D (CD1d molecule)
- CD1A (CD1a molecule)
- PIGO (phosphatidylinositol glycan anchor biosynthesis class O)
- CD1E (CD1e molecule)
- PIGK (phosphatidylinositol glycan anchor biosynthesis class K)
- PIGC (phosphatidylinositol glycan anchor biosynthesis class C)
- GPAA1 (glycosylphosphatidylinositol anchor attachment 1)
- PIGZ (phosphatidylinositol glycan anchor biosynthesis class Z (Gwada blood group))
- B3GALT5 (beta-1,3-galactosyltransferase 5)
- PIGF (phosphatidylinositol glycan anchor biosynthesis class F)
